# immunological synapse

Organism: Bos taurus
Source: Gene Ontology annotations
Aspect: cellular component
Evidence codes: IBA biological aspect of ancestor; IEA electronic annotation; ISS sequence or structural similarity

An area of close contact between a lymphocyte (T-, B-, or natural killer cell) and a target cell formed through the clustering of particular signaling and adhesion molecules and their associated membrane rafts on both the lymphocyte and the target cell and facilitating activation of the lymphocyte, transfer of membrane from the target cell to the lymphocyte, and in some situations killing of the target cell through release of secretory granules and/or death-pathway ligand-receptor interaction.

Genes annotated directly (4):
- PRKAR1A (protein kinase cAMP-dependent type I regulatory subunit alpha): colocalizes with, IEA
- LAT (linker for activation of T cells): is active in, IBA | located in, IEA
- ALCAM (activated leukocyte cell adhesion molecule): located in, IEA; ISS
- VAV3 (vav guanine nucleotide exchange factor 3): part of, IEA

Genes annotated directly: located in, IEA (20):
- BOLA-DRA (major histocompatibility complex, class II, DR alpha)
- SOCS6 (suppressor of cytokine signaling 6)
- CD53 (CD53 molecule)
- ITGAL (integrin subunit alpha L)
- CORO1A (coronin 1A)
- NPTN (neuroplastin)
- CD6 (CD6 molecule)
- STX7 (syntaxin 7)
- PTPRJ (protein tyrosine phosphatase receptor type J)
- SCRIB (scribble planar cell polarity protein)
- LCK (LCK proto-oncogene, Src family tyrosine kinase)
- RHOH (ras homolog family member H)
- CALHM6 (calcium homeostasis modulator family member 6)
- CARD11 (caspase recruitment domain family member 11)
- SKAP1 (src kinase associated phosphoprotein 1)
- CD28 (CD28 molecule)
- FYB2 (FYN binding protein 2)
- SCIMP (SLP adaptor and CSK interacting membrane protein)
- IL4I1 (interleukin 4 induced 1)
- MYH9 (myosin heavy chain 9)

Genes annotated directly: is active in, IEA (4):
- PRF1 (perforin 1)
- STX11 (syntaxin 11)
- STXBP2 (syntaxin binding protein 2)
- VAMP8 (vesicle associated membrane protein 8)

Genes annotated directly: located in, ISS (4):
ARHGDIA CD81 SNX27 STOML2

Identifier: GO:0001772
Synonyms: supramolecular activation cluster
Parent terms: is a cellular anatomical structure; part of plasma membrane
